GO term: cytosolic transport
Species: Canis lupus familiaris
Database: Gene Ontology annotations
Description: The directed movement of substances or organelles within the cytosol.
Identifier: GO:0016482
Parent terms: is a intracellular transport
Child terms with annotated genes: Golgi to endosome transport (9); retrograde transport, endosome to Golgi (85); vesicle-mediated cholesterol transport (6); Golgi to lysosome transport (8); dense core granule transport (1)
Aspect: biological process
Evidence codes: IEA electronic annotation

Genes annotated directly (2):
- SRSF10 (serine and arginine rich splicing factor 10): involved in, IEA
- VPS53 (VPS53 subunit of GARP complex): involved in, IEA

Further genes annotated to more specific terms (98):
A0A8I3M9M7 A0A8I3MDY7 A0A8I3MYL0 A0A8I3PEM5 A0A8I3PJ22 A0A8I3S2R9 A0A8I3S365 ANKFY1 AP1AR AP4M1 ARFRP1 ARL1 ARL8B BET1L BLTP3B CCDC91 CLN3 CLN5 CLTC CLTCL1 DCTN1 DENND2A DENND5A DOP1A DOP1B
EHD3 GAK GBF1 GCC2 GGA1 HEATR5A HEATR5B KLHL20 LAMP1 LOC119866770 LOC119868814 MAGEL2 MON2 PHETA1 PHETA2 PIKFYVE PIP4K2A PLEKHA3 PLEKHJ1 PPFIA2 PREPL RAB14 RAB29 RAB4B RAB6A
RAB9A RAB9B RCSD1 RGP1 RIC1 SLC66A2 SNX1 SNX12 SNX2 SNX3 SNX32 SNX5 SNX6 SNX8 SORL1 SORT1 STX10 STX16 STX5 STX6 SYS1 TBC1D10A TBC1D10B TBC1D17 TBC1D23
TBC1D5 TMEM50A TMEM87A TMEM87B TMF1 TPCN2 TRAPPC10 TRAPPC2L TRAPPC9 TRIM27 VPS26B VPS29 VPS35 VPS50 VPS51 VPS52 VPS54 VTI1A VTI1B WASHC1 WASHC2C WIPF3 YKT6
